inosine biosynthetic process
Drosophila melanogaster, Gene Ontology annotations

The chemical reactions and pathways resulting in the formation of inosine, hypoxanthine riboside, a nucleoside found free but not in combination in nucleic acids except in the anticodons of some tRNAs.

Identifier: GO:0046103
Synonyms: inosine anabolism; inosine biosynthesis; inosine formation; inosine synthesis
Parent terms: is a inosine metabolic process; is a purine ribonucleoside biosynthetic process
Aspect: biological process
Evidence codes: IBA biological aspect of ancestor

Genes annotated directly: involved in, IBA (7):
Adgf-D, Adgf-E, Adgf-A2, Adgf-A, Adgf-C, Ada, Adgf-B
